Organism: Homo sapiens
Source: Harmonizome dataset DrugBank Drug Targets
Set type: drug
Association: protein-drug associations by manual literature curation
Measurement: association by literature curation

Genes (1):
- MC2R (melanocortin 2 receptor)

Gene set: Cosyntropin
A synthetic peptide that is identical to the 24-amino acid segment at the N-terminal of adrenocorticotropic hormone (corticotropin). A segment similar in all species, it contains the biological activity that stimulates production of corticosteroids in the adrenal cortex. It is used diagnostically to investigate adrenocortical insufficiency. (Chemical Entities of Biological Interest Ontology, CHEBI_3901)
Link: http://www.drugbank.ca/drugs/DB01284
